talus
Mus musculus, Alliance of Genome Resources curated wild-type expression

Identifier: EMAPA:19135
Parent terms: is a tarsal bone
Aspect: anatomical structure

Genes expressed here (4):
- Col10a1 (collagen, type X, alpha 1): (TS27, RNA in situ) PMID:21576357
- Col2a1 (collagen, type II, alpha 1): (TS23, RNA in situ) PMID:12606286
- Gdf5 (growth differentiation factor 5): (TS23, RNA in situ) PMID:12606286
- Hoxa11 (homeobox A11): (TS23, RNA in situ) PMID:34010606; (TS23, knock-in reporter) PMID:34010606
